Organism: Danio rerio
Source: Gene Ontology annotations
Aspect: biological process
Evidence codes: IDA direct assay

Genes annotated directly (1):
- nudt1 (nudix (nucleoside diphosphate linked moiety X)-type motif 1): acts upstream of or within, IDA PMID:32144205

Further genes annotated to more specific terms (8):
- nudt18 (nudix (nucleoside diphosphate linked moiety X)-type motif 18)
- nudt15 (nudix (nucleoside diphosphate linked moiety X)-type motif 15)
- si:ch73-236c18.8 (si:ch73-236c18.8)
- samhd1a (SAM domain and HD domain 1a)
- tk2 (thymidine kinase 2)
- dguok (deoxyguanosine kinase)
- dck (deoxycytidine kinase)
- si:ch73-236c18.9 (si:ch73-236c18.9)

GO term: purine deoxyribonucleotide metabolic process
The chemical reactions and pathways involving purine deoxyribonucleotide, a compound consisting of deoxyribonucleoside (a purine base linked to a deoxyribose sugar) esterified with a phosphate group at either the 3' or 5'-hydroxyl group of the sugar.
Identifier: GO:0009151
Synonyms: purine deoxyribonucleotide metabolism
Parent terms: is a purine nucleotide metabolic process; is a 2'-deoxyribonucleotide metabolic process
Child terms with annotated genes: purine deoxyribonucleotide biosynthetic process (3); purine deoxyribonucleotide catabolic process (5); dAMP metabolic process (3); dADP metabolic process (1); dATP metabolic process (1); dGDP metabolic process (1); dGTP metabolic process (4)
